Set: Influenza A virus (A/goose/Guangdong/1/1996(H5N1)) HA1 (gene: HA)
Species: Homo sapiens
Database: Enrichr library Virus-Host PPI P-HIPSTer 2020
Set type: human proteins that interact, or are predicted to interact, with a virus or viral protein
Resource: http://phipster.org/

Genes (38):
- APP (amyloid beta precursor protein)
- CD101 (CD101 molecule)
- CD226 (CD226 molecule)
- CD244 (CD244 molecule)
- CD4 (CD4 molecule)
- CD8A (CD8 subunit alpha)
- CD8B (CD8 subunit beta)
- CD96 (CD96 molecule)
- CSNK2A1 (casein kinase 2 alpha 1)
- CTLA4 (cytotoxic T-lymphocyte associated protein 4)
- FN1 (fibronectin 1)
- GPA33 (glycoprotein A33)
- HAPLN1 (hyaluronan and proteoglycan link protein 1)
- ICOS (inducible T cell costimulator)
- IGSF3 (immunoglobulin superfamily member 3)
- IGSF6 (immunoglobulin superfamily member 6)
- IGSF9 (immunoglobulin superfamily member 9)
- JAML (junction adhesion molecule like)
- MPZL1 (myelin protein zero like 1)
- MPZL3 (myelin protein zero like 3)
- MXRA8 (matrix remodeling associated 8)
- NCAN (neurocan)
- NPM1 (nucleophosmin 1)
- PILRB (paired immunoglobin like type 2 receptor beta)
- SCN2B (sodium voltage-gated channel beta subunit 2)
- SIRPA (signal regulatory protein alpha)
- SIRPB2 (signal regulatory protein beta 2)
- STX2 (syntaxin 2)
- SYNC (syncoilin, intermediate filament protein)
- TPM4 (tropomyosin 4)
- TREM2 (triggering receptor expressed on myeloid cells 2)
- TRGV3 (T cell receptor gamma variable 3)
- VCAM1 (vascular cell adhesion molecule 1)
- VPREB3 (V-set pre-B cell surrogate light chain 3)
- VSTM2B (V-set and transmembrane domain containing 2B)
- VSTM4 (V-set and transmembrane domain containing 4)
- YWHAE (tyrosine 3-monooxygenase/tryptophan 5-monooxygenase activation protein epsilon)
- YWHAZ (tyrosine 3-monooxygenase/tryptophan 5-monooxygenase activation protein zeta)
